posterior outer longitudinal muscle left
Caenorhabditis elegans, WormBase anatomy annotations

Posterior outer longitudinal male muscle

Identifier: WBbt:0003791
Parent terms: is a outer logitudinal muscle

Genes expressed here (1):
- unc-45 (UNC-45/Cro1/She4 central domain-containing protein): WBPaper00003891
